# twitcher

Organism: Caenorhabditis elegans
Source: WormBase phenotype annotations

Animals exhibit spasmodic muscle twitching superimposed on normal sinusoidal motion.

Genes whose perturbation gives this phenotype (11):
- lev-11 (Levamisole resistant protein 11;Tropomyosin;Tropomyosin isoforms a/b/d/f;Tropomyosin isoforms c/e): (allele) WBPaper00000484
- let-58: (allele) WBPaper00000499
- unc-54 (Myosin-4): (allele) WB:WBVar00143395; (allele) WB:WBVar00143749; (allele) WB:WBVar00143901; 1 more
- let-56: (allele) WBPaper00000499
- tra-3 (Calpain-5): (allele) WB:WBVar00143749
- unc-22 (Twitchin;non-specific serine/threonine protein kinase): (allele) WBPaper00000031; (allele) WBPaper00000245; (allele) WBPaper00000484; 14 more
- let-59: (allele) WBPaper00000499
- let-51: (allele) WBPaper00000499
- unc-43 (Calcium/calmodulin-dependent protein kinase II association-domain domain-containing protein;Calcium/calmodulin-dependent protein kinase type II): (allele) WB:WBVar00143187
- let-60 (Ras protein let-60): (allele) WBPaper00000499
- let-52: (allele) WBPaper00000499

Identifier: WBPhenotype:0000422
Parent terms: is a spastic locomotion
